# homophilic cell adhesion via plasma membrane adhesion molecules (GO:0007156)

Organism: Rattus norvegicus
Source: miEAA, GO Annotations indirect mature

microRNAs (5):
rno-miR-290, rno-miR-218a-5p, rno-miR-21-3p, rno-miR-223-3p, rno-miR-409a-3p
